microRNA set: VCP
Species: Homo sapiens
Database: miEAA, miRTarBase mature

microRNAs (21):
hsa-miR-100-5p, hsa-miR-1296-5p, hsa-miR-1301-3p, hsa-miR-18a-5p, hsa-miR-18b-5p, hsa-miR-196a-5p, hsa-miR-222-3p, hsa-miR-26b-5p, hsa-miR-296-3p, hsa-miR-3125, hsa-miR-3185, hsa-miR-361-3p, hsa-miR-361-5p, hsa-miR-383-5p, hsa-miR-3916, hsa-miR-4433a-3p, hsa-miR-4735-3p, hsa-miR-4768-3p, hsa-miR-4772-5p, hsa-miR-6859-5p, hsa-miR-935
